warfarin resistance
Drosophila melanogaster, Alliance of Genome Resources disease annotations

An inherited metabolic disorder that is characterized by a high tolerance for the drug warfarin.

Identifier: DOID:0080665
Synonyms: Coumarin Resistance; poor metabolism of coumarin
Parent terms: is a inherited metabolic disorder
Evidence codes: IEA electronic annotation

Associated genes (5):
- Cyp18a1 (Cytochrome P450 18a1): implicated via orthology, IEA based on CYP2A6 (Hsa), CYP2C9 (Hsa)
- Cyp303a1 (Cytochrome P450 303a1): implicated via orthology, IEA based on CYP2A6 (Hsa), CYP2C9 (Hsa)
- Cyp304a1 (Cytochrome P450 304a1): implicated via orthology, IEA based on CYP2C9 (Hsa)
- Cyp305a1 (Cytochrome P450 305a1): implicated via orthology, IEA based on CYP2C9 (Hsa)
- Vkor (Vitamin-K epoxide reductase): implicated via orthology, IEA based on VKORC1 (Hsa)
